Basal Cell Cancer
Homo sapiens, Harmonizome dataset DisGeNET Gene-Disease Associations

Link: https://www.disgenet.org/browser/0/1/0/C0751676
Set type: disease
Association: gene-disease associations curated from genetic association studies
Measurement: genetic association by data aggregation from genome-wide association and other genetic association studies

Genes (57):
COLEC10, CYP1B1, SPMIP7, CDKN2A, SLC25A16, SMO, KRT5, GPX4, JDP2, TRPS1, PTCH1, CASP8, HAL, TP53, TNS3, RGS22, ATP11A, CCDC88B, CTSS, UBAC2, HAUS6, FRMD4A, TGM3, HLA-B, SMC2,
KANK1, FLACC1, SLC6A17, CPVL, EFEMP2, LPP, BACH2, CTSH, ILK, RALY, CLPTM1L, MC1R, NOS2, FOXP1, TNF, RAC1, SLC45A2, PADI6, EXO1, PTPN22, ZNF189, GPR183, ZNF365, RCC2, STN1,
BRCA2, IRF4, PPARGC1B, HERC2, TYR, SCAF1, ZBTB7B
